Organism: Homo sapiens
Source: Comparative Toxicogenomics Database

Marker or mechanism genes (4):
- ABCB1 (ATP binding cassette subfamily B member 1): PMID 22311042
- ETV6 (ETS variant transcription factor 6): PMID 25581430
- HSPA5 (heat shock protein family A (Hsp70) member 5): PMID 23777986
- PON1 (paraoxonase 1): PMID 22800774

Disease: Hematologic Neoplasms
Identifier: MESH:D019337
